resolution of DNA recombination intermediates
Bos taurus, Gene Ontology annotations

The cleavage and rejoining of intermediates, such as Holliday junctions, formed during DNA recombination to produce two intact molecules in which genetic material has been exchanged.

Identifier: GO:0071139
Synonyms: resolution of recombination intermediates
Parent terms: is a DNA metabolic process; part of DNA recombination
Child terms with annotated genes: resolution of mitotic recombination intermediates (4)
Aspect: biological process
Evidence codes: IEA electronic annotation

Genes annotated directly: involved in, IEA (4):
BLM, TOP3A, RMI1, GEN1

Further genes annotated to more specific terms (3):
- EME1 (essential meiotic structure-specific endonuclease 1)
- MUS81 (MUS81 structure-specific endonuclease subunit)
- XRCC3 (X-ray repair cross complementing 3)
